GO term: cardiac chamber development
Species: Rattus norvegicus
Database: Gene Ontology annotations
Description: The progression of a cardiac chamber over time, from its formation to the mature structure. A cardiac chamber is an enclosed cavity within the heart.
Identifier: GO:0003205
Parent terms: is a animal gross anatomical part developmental process; part of heart development
Child terms with annotated genes: cardiac chamber morphogenesis (153); cardiac atrium development (42); cardiac ventricle development (155); sinus venosus development (1); cardiac septum development (134)
Aspect: biological process
Evidence codes: ISO sequence orthology

Genes annotated directly (1):
- Arid1a (AT-rich interaction domain 1A): acts upstream of or within, ISO

Further genes annotated to more specific terms (207):
Abcg2, Acvr1, Adamts1, Adamts19, Adamts6, Adgrg6, Adprhl1, Ahr, Ank2, Ap2b1, Aplnr, Asz1, Bcl2l13, Bmp10, Bmp2, Bmp4, Bmp5, Bmp7, Bmpr1a, Bmpr2, Cav3, Ccm2l, Ccn1, Cfc1, Chd7,
Cited2, Cntrl, Col11a1, Cpe, Cplane1, Cxcr4, Dctn5, Dhrs3, Dll4, Dnah11, Dnm2, Dsp, Dvl3, Ednra, Egln1, Eng, Eva1a, Fgf8, Fgfr2, Fgfrl1, Fhl2, Fkbp1a, Foxc1, Foxc2, Foxf1,
Foxh1, Frs2, Fuz, Fzd1, Fzd2, Gata3, Gata4, Gata6, Gja5, Greb1l, Grhl2, Gsk3a, Hand1, Hand2, Hectd1, Heg1, Hes1, Hey1, Hey2, Heyl, Hif1a, Hoxa13, Id2, Ift88, Igf1,
Igf1r, Isl1, Jag1, Kcnj8, Kcnk2, Kif7, Lmo4, Lrp1, Lrp2, Ltbp1, Luzp1, Ly6e, Maml1, Map3k8, Matr3, Matr3-ps2, Mdm2, Mdm4, Med1, Mef2c, Mesp1, Mir106a, Mir17, Mir18a, Mir19a,
Mir19b1, Mir19b2, Mir20a, Mir92a1, Mir92a2, Mks1, Msx2, Mybpc3, Myh10, Myh6, Myh7, Myl2, Myl3, Myocd, Naglu, Ndst1, Nfatc1, Nkx2-5, Nog, Nos3, Notch1, Notch2, Nphp3, Nprl3, Npy2r,
Npy5r, Nrg1, Nrp1, Nrp2, Nsd2, Ovol2, Parva, Pax8, Pcsk5, Pde2a, Pitx2, Pkp2, Plxnd1, Pou4f1, Ppp1r13l, Ppp2ca, Prdm1, Prox1, Ptbp1, Ptcd2, Ptk7, Rara, Rarb, Rbm15, Rbp4,
Rbpj, Robo1, Robo2, Rxra, Ryr2, Sall1, Sall4, Sav1, Scn5a, Sema3c, Sfrp2, Shox2, Slit2, Slit3, Smad4, Smad6, Smad7, Smarca4, Smarcd3, Smo, Snx17, Sos1, Sox11, Sox4, Srf,
Stra6, Sufu, Tab1, Tbx1, Tbx2, Tbx20, Tbx3, Tbx5, Tek, Tgfb1, Tgfb2, Tgfbr1, Tgfbr2, Tgfbr3, Tmem65, Tnnc1, Tnni1, Tnni3, Tnnt2, Tp53, Tpm1, Trip11, Ube4b, Vangl2, Wnt11,
Wnt2, Wnt5a, Xirp2, Zbtb14, Zfpm1, Zfpm2, Zmpste24
